Organism: Schizosaccharomyces pombe
Source: Gene Ontology annotations
Aspect: molecular function
Evidence codes: IBA biological aspect of ancestor; IDA direct assay; IEA electronic annotation

Genes annotated directly (2):
- exo5 (mitochondrial single stranded DNA specific 5'-3' exodeoxyribonuclease Exo5.2;single-strand DNA-specific 5'-3' exodeoxyribonuclease Exo5): enables, IDA (occurs in nucleus; part of recombinational interstrand cross-link repair) PMID:31563844; IDA (occurs in mitochondrion; part of mitochondrial DNA metabolic process) PMID:31563844; IEA; IBA
- rad2 (FEN-1 endonuclease Rad2): enables, IDA PMID:10908351; IDA PMID:9685478

GO term: single-stranded DNA 5'-3' DNA exonuclease activity
Catalysis of the sequential cleavage of nucleotides (such as mononucleotides or dinucleotides) from a free 5' terminus of a single-stranded DNA molecule.
Identifier: GO:0045145
Parent terms: is a single-stranded DNA exodeoxyribonuclease activity; is a 5'-3' DNA exonuclease activity
